FAMILIAL AORTOPATHY
Homo sapiens, Enrichr library ClinVar 2025

Set type: genes associated with a disease
Resource: https://www.ncbi.nlm.nih.gov/clinvar/

Genes (14):
- BGN (biglycan)
- F8 (coagulation factor VIII)
- SLC2A10 (solute carrier family 2 member 10)
- EFEMP2 (EGF-like fibulin extracellular matrix protein 2)
- SLC12A3 (solute carrier family 12 member 3)
- SMAD4 (SMAD family member 4)
- TGFBR1 (transforming growth factor beta receptor 1)
- SMAD3 (SMAD family member 3)
- TGFB2 (transforming growth factor beta 2)
- NDE1 (nudE neurodevelopment protein 1)
- FBN1 (fibrillin 1)
- MYH11 (myosin heavy chain 11)
- COL3A1 (collagen type III alpha 1 chain)
- ACTA2 (actin alpha 2, smooth muscle)
